# xanthinuria  type I pathway

Organism: Homo sapiens
Source: Rat Genome Database Pathway Ontology annotations
Evidence codes: EXP inferred from experiment

Xanthinuria is a rare genetic disorder due to alterations in the purine metabolic pathway causing accumulation of xanthine and resulting in a range of symptoms. Of the two types of clinically related disorders, type I is caused by genetic defects in the xanthine dehydrogenase enzyme.

Genes annotated directly: EXP from SMPDB (37):
ADA ADCY10 ADSL ADSS2 AK1 AMPD1 APRT ATAD1 ATIC DGUOK ENTPD5 ENTPD8 GART GDA GMPR GMPS GUCY1A2 GUCY1B1 GUK1 HPRT1 IMPDH1 ITPA NME6 NT5C2 NUDT2
NUDT5 PAICS PDE10A PDE4D PFAS PNP PPAT PRPS1L1 RRM1 RRM2 TXN XDH

Identifier: PW:0001591
Synonyms: xanthinuria disease pathway, type I
Parent terms: is a xanthinuria pathway
